Organism: Homo sapiens
Source: Harmonizome dataset GeneSigDB Published Gene Signatures
Set type: PubMedID
Association: gene-PubMedID associations by PubMedID of publication reporting gene signature
Measurement: association by data aggregation

Genes (48):
ACTN4 ARAF ARL6IP1 ATXN2L BAG6 BBLN CABIN1 CAPN1 CD46 CHUK CIZ1 CLCN7 COPB1 CSNK1E DFFA DPM1 DRAP1 EIF3G GANAB GNL1 HMG20B HSF1 ICAM2 IRF3 KCNAB2
KDELR1 LARP1 MAST4 MDK MED12 MPG MPST NDUFB7 NFIC NUMA1 PICALM PRKCSH PTOV1 PTPA SCAP SPN STK11 STXBP3 TOMM34 UBTF URM1 VARS1 ZNF428

Gene list: 16597596-TableS1-5
Study: PMID:16597596
Link: http://genesigdb.org/genesigdb/signaturedetail.jsp?signatureId=16597596-TableS1-5
